Organism: Homo sapiens
Source: miEAA, GO Annotations indirect mature

microRNAs (2):
hsa-miR-218-5p, hsa-miR-34a-5p

microRNA set: NAD-dependent histone H3K56 deacetylase activity (GO:0140765)
